Organism: Homo sapiens
Source: Harmonizome dataset GO Molecular Function Annotations 2025
Set type: molecular function
Association: gene-molecular function associations from curated gene annotations
Measurement: association by literature curation

Genes (14):
- ASH1L (ASH1 like histone lysine methyltransferase)
- KMT2A (lysine methyltransferase 2A)
- KMT2B (lysine methyltransferase 2B)
- KMT2C (lysine methyltransferase 2C)
- KMT2D (lysine methyltransferase 2D)
- NSD3 (nuclear receptor binding SET domain protein 3)
- PRDM7 (PR/SET domain 7)
- PRDM9 (PR/SET domain 9)
- SETBP1 (SET binding protein 1)
- SETD1A (SET domain containing 1A, histone lysine methyltransferase)
- SETD1B (SET domain containing 1B, histone lysine methyltransferase)
- SETD3 (SET domain containing 3, actin N3(tau)-histidine methyltransferase)
- SETD4 (SET domain containing 4)
- SETMAR (SET and mariner transposase domain methyltransferase)

Gene set: histone H3K4 methyltransferase activity
Link: http://amigo.geneontology.org/amigo/term/GO:0042800
